Organism: Homo sapiens
Source: miEAA, miRTarBase mature

microRNAs (2):
- hsa-miR-25-3p
- hsa-miR-30c-5p

microRNA set: NSMCE3
